Organism: Mus musculus
Source: MSigDB 2026.2.Mm, GO molecular function

Members (24):
- Adcy1 (adenylate cyclase 1)
- Adcy10 (adenylate cyclase 10)
- Adcy2 (adenylate cyclase 2)
- Adcy3 (adenylate cyclase 3)
- Adcy4 (adenylate cyclase 4)
- Adcy5 (adenylate cyclase 5)
- Adcy6 (adenylate cyclase 6)
- Adcy7 (adenylate cyclase 7)
- Adcy8 (adenylate cyclase 8)
- Adcy9 (adenylate cyclase 9)
- Dglucy (D-glutamate cyclase)
- Gucy1a1 (guanylate cyclase 1, soluble, alpha 1)
- Gucy1a2 (guanylate cyclase 1, soluble, alpha 2)
- Gucy1b1 (guanylate cyclase 1, soluble, beta 1)
- Gucy1b2 (guanylate cyclase 1, soluble, beta 2)
- Gucy2c (guanylate cyclase 2c)
- Gucy2d (guanylate cyclase 2d)
- Gucy2e (guanylate cyclase 2e)
- Gucy2f (guanylate cyclase 2f)
- Gucy2g (guanylate cyclase 2g)
- Npr1 (natriuretic peptide receptor 1)
- Npr2 (natriuretic peptide receptor 2)
- Rtca (RNA 3'-terminal phosphate cyclase)
- Tkfc (triokinase, FMN cyclase)

Gene set: GOMF_CYCLASE_ACTIVITY
cyclase activity
Exact source: GO:0009975
